# GO0048541 peyer s patch development

Organism: Homo sapiens
Source: miEAA, miRWalk GO mature

microRNAs (15):
hsa-miR-103a-3p, hsa-miR-1229-3p, hsa-miR-124-3p, hsa-miR-125b-5p, hsa-miR-192-5p, hsa-miR-215-5p, hsa-miR-222-3p, hsa-miR-23b-3p, hsa-miR-26b-5p, hsa-miR-324-3p, hsa-miR-378a-3p, hsa-miR-484, hsa-miR-9-5p, hsa-miR-93-3p, hsa-miR-98-5p
